Organism: Rattus norvegicus
Source: Rat Genome Database disease ontology annotations
Evidence codes: ISO sequence orthology; ISS sequence or structural similarity

Genes annotated directly (2):
- Syne1 (spectrin repeat containing nuclear envelope protein 1): ISO from OMIM; ISO from ClinVar PMID:16199547; ISS from MouseDO
- Tcof1 (treacle ribosome biogenesis factor 1): ISO from ClinVar PMID:25741868

Disease: autosomal dominant Emery-Dreifuss muscular dystrophy 4
An Emery-Dreifuss muscular dystrophy that has material basis in an autosomal dominant mutation of the SYNE1 gene on chromosome 6q25.2.
Identifier: DOID:0070249
Synonyms: EDMD4; Emery-Dreifuss muscular dystrophy 4; Emery-Dreifuss muscular dystrophy 4 with variable features
Parent terms: is a autosomal dominant disease; is a Emery-Dreifuss muscular dystrophy
